Factor: EBF1 (EBF transcription factor 1) (part 2 of 5)
Species: Homo sapiens
Database: GTRD 20.06
Method: at least one ChIP-seq meta-cluster of the factor in the promoter, -1000 to +100 bp from the transcription start site

Bound genes, continued:
CPOX CPPED1 CPQ CPS1 CPSF1 CPSF3 CPSF4 CPSF6 CPSF7 CPT1A CPT1B CPT1C CPVL CPXM2 CR559946.1 CR559946.2 CRACD CRACDL CRACR2A CRACR2B CRADD CRAT CRBN CRCP CREB1
CREB3 CREB3L1 CREB3L2 CREB3L3 CREB3L4 CREB5 CREBBP CREBRF CREBZF CRELD1 CRELD2 CREM CRIM1 CRIM1-DT CRIP1 CRIP2 CRIP3 CRIPT CRK CRKL CRLF1 CRLF2 CRLF3 CRLS1 CRMP1
CRNKL1 CROCC CROCC2 CROCCP2 CROCCP3 CROT CRTAP CRTC1 CRTC2 CRTC3 CRTC3-AS1 CRY1 CRY2 CRYAB CRYBB2P1 CRYBG1 CRYBG2 CRYBG3 CRYGN CRYL1 CRYM CRYZ CS CSAD CSDC2
CSDE1 CSE1L CSE1L-DT CSF1 CSF1R CSF2RB CSF3R CSGALNACT1 CSGALNACT2 CSGALNACT2-DT CSH1 CSH2 CSHL1 CSK CSNK1A1 CSNK1D CSNK1G1 CSNK1G2 CSNK1G2-AS1 CSNK2A1 CSNK2A2 CSNK2B CSPG4P13 CSPP1 CSRP1
CSRP1-AS1 CST13P CST6 CST7 CST9 CSTF1 CSTF2 CSTP2 CSTPP1 CT70 CT75 CTBP1 CTBP1-AS CTBP1-DT CTBP2 CTBS CTCF CTDNEP1 CTDP1 CTDP1-DT CTDSP1 CTDSP2 CTDSPL CTDSPL2 CTH
CTHRC1 CTNNA1 CTNNA1-AS1 CTNNB1 CTNNBIP1 CTNNBL1 CTNS CTPS1 CTR9 CTRB1 CTRB2 CTSA CTSB CTSC CTSD CTSH CTSS CTSW CTSZ CTTN CTTNBP2 CTTNBP2NL CTU1 CTU2 CUEDC1
CUEDC2 CUL1 CUL2 CUL3 CUL4A CUL4B CUL5 CUL7 CUL9 CUTA CUTC CUX1 CUX2 CWC25 CWC27 CWF19L1 CX3CL1 CX3CR1 CXCL12 CXCR3 CXCR4 CXCR5 CXCR6 CXorf38 CXorf58
CXXC4 CXXC4-AS1 CXXC5 CYB561 CYB561A3 CYB561D1 CYB561D2 CYB5A CYB5D2 CYB5R3 CYB5R4 CYBA CYBC1 CYC1 CYCS CYFIP2 CYLD CYP1A1 CYP1B1 CYP1B1-AS1 CYP20A1 CYP26A1 CYP27B1 CYP2E1 CYP2R1
CYP2U1-AS1 CYP2W1 CYP39A1 CYP46A1 CYP4F26P CYP4F35P CYP4F36P CYP4F60P CYP4V2 CYP51A1 CYP51A1-AS1 CYP7B1 CYREN CYRIA CYRIB CYS1 CYSRT1 CYTH1 CYTH2 CYTH4 CYTIP CYTOR CYYR1-AS1 CZIB CZIB-DT
D2HGDH DAAM1 DAB1 DAB2IP DACT1 DACT3 DAD1 DAG1 DAGLA DAGLB DALRD3 DANCR DANT2 DAP DAP-DT DAPK1 DAPK3 DAPP1 DARS1 DARS1-AS1 DAXX DAZAP1 DAZAP2 DBI DBIL5P
DBN1 DBNDD1 DBNDD2 DBNL DBP DCAF1 DCAF11 DCAF13 DCAF15 DCAF16 DCAF17 DCAF4 DCAF5 DCAF6 DCAF7 DCAF8 DCAKD DCANP1 DCBLD1 DCBLD2 DCDC1 DCDC2B DCK DCLRE1A DCLRE1B
DCLRE1C DCP1A DCP1B DCP2 DCPH1 DCSTAMP DCTD DCTN4 DCTN5 DCTPP1 DCUN1D1 DCUN1D2 DCUN1D4 DCXR DCXR-DT DDA1 DDAH1 DDAH2 DDB1 DDB2 DDHD1 DDHD1-DT DDHD2 DDIAS DDIT4
DDIT4-AS1 DDN DDN-AS1 DDOST DDR1 DDR2 DDX1 DDX11 DDX18 DDX19A DDX19A-DT DDX19B DDX20 DDX21 DDX23 DDX24 DDX25 DDX31 DDX39A DDX39B DDX39B-AS1 DDX3X DDX3Y DDX41 DDX42
DDX46 DDX47 DDX50 DDX51 DDX54 DDX55 DDX59 DDX59-AS1 DDX6 DDX60L DEAF1 DECR2 DEDD DEDD2 DEF6 DEF8 DEGS1 DEK DELE1 DELEC1 DEMA1 DENND11 DENND1A DENND1B DENND1C
DENND2A DENND2B DENND2D DENND3 DENND3-AS1 DENND4A DENND4B DENND4C DENND5A DENND5B DENND5B-AS1 DENND6A DENND6A-DT DENND6B DEPDC1 DEPDC1B DEPDC5 DEPP1 DEPTOR DERA DERL1 DERL2 DERL3 DESI1 DESI2
DET1 DEXI DFFB DGAT1 DGAT2L6 DGCR6L DGKA DGKD DGKG DGKH DGKQ DGKZ DGLUCY DGUOK DGUOK-AS1 DHCR7 DHCR7-DT DHDDS DHFR DHFR2 DHH-AS1 DHODH DHPS DHRS11 DHRS12
DHRS13 DHRS3 DHRS4 DHRS4-AS1 DHRS4L1 DHRS4L2 DHRS7 DHRS7B DHRS9 DHTKD1 DHX29 DHX30 DHX33 DHX34 DHX35 DHX36 DHX37 DHX38 DHX40 DHX57 DHX58 DHX8 DHX9 DIAPH1 DIAPH2
DIDO1 DIMT1 DIP2A DIP2C DIPK1A DIPK1B DIPK2A DIRC3 DIS3L DIS3L2 DISC1 DISP2 DIXDC1 DKFZP434A062 DLAT DLC1 DLEC1 DLEU1-AS1 DLEU2 DLG1 DLG1-AS1 DLG3 DLG3-AS1 DLG4 DLG5
DLGAP1-AS3 DLGAP2 DLGAP3 DLGAP4 DLGAP4-AS1 DLGAP5 DLL1 DLL3 DLL4 DLST DLX1 DLX2 DLX2-DT DLX4 DMAC2L DMAP1 DMC1 DMD DMGDH DMKN DMPK DMRT2 DMTF1 DMTF1-AS1 DMTN
DMWD DMXL1 DMXL2 DNA2 DNAAF1 DNAAF10 DNAAF4 DNAAF4-CCPG1 DNAAF5 DNAAF6 DNAAF8 DNAAF9 DNAH1 DNAH10 DNAH12 DNAH14 DNAH17 DNAH3 DNAH7 DNAI3 DNAI4 DNAI7 DNAJA1 DNAJA2 DNAJA2-DT
DNAJA3 DNAJA4-DT DNAJB1 DNAJB11 DNAJB12 DNAJB13 DNAJB2 DNAJB4 DNAJB5 DNAJB5-DT DNAJB6 DNAJB9 DNAJC1 DNAJC11 DNAJC13 DNAJC14 DNAJC16 DNAJC17 DNAJC19P4 DNAJC2 DNAJC21 DNAJC24 DNAJC25 DNAJC25-GNG10 DNAJC27
DNAJC27-AS1 DNAJC28 DNAJC5 DNAJC6 DNAJC7 DNAJC9 DNAJC9-AS1 DNAL4 DNASE1 DNASE1L1 DNASE1L2 DNASE1L3 DNASE2 DNHD1 DNLZ DNM1 DNM1L DNM2 DNM3 DNMBP DNMT1 DNMT3A DNMT3B DNPEP DNPEP-AS1
DNPH1 DNTTIP1 DOCK10 DOCK2 DOCK3 DOCK4 DOCK5 DOCK6 DOCK8 DOCK9 DOHH DOK1 DOK2 DOK3 DOK4 DOK7 DONSON DOP1A DORIP1 DOT1L DPAGT1 DPCD DPEP1 DPEP2 DPF1
DPF2 DPH1 DPH3 DPH5 DPH5-DT DPH6 DPH6-DT DPH7 DPM2 DPP3 DPP4 DPP6 DPP7 DPP8 DPP9 DPPA4P2 DPRXP3 DPY19L1 DPY19L2P2 DPY19L3 DPY19L3-DT DPY19L4 DPY30 DPYD DPYSL2
DPYSL3 DPYSL5 DQX1 DR1 DRAM1 DRAM2 DRAP1 DRAXIN DRC1 DRC10 DRC11L DRC12 DRC3 DRC4 DRC7 DRC8 DRC9 DRD1 DRG1 DRG2 DROSHA DSCAML1 DSCC1 DSCR9 DSE
DSG2 DSN1 DST DSTYK DTD1 DTD2 DTHD1 DTL DTNA DTNB DTNBP1 DTWD1 DTWD2 DTX1 DTX3 DTX3L DTX4 DTYMK DUBR DUOX2 DUOXA2 DUS1L DUS2 DUS3L DUSP1
DUSP10 DUSP11 DUSP12 DUSP13B DUSP15 DUSP16 DUSP18 DUSP19 DUSP2 DUSP22 DUSP23 DUSP28 DUSP3 DUSP4 DUSP5 DUSP6 DUSP7 DUT DUT-AS1 DVL1 DVL2 DVL3 DXO DYDC1 DYDC2
DYM DYM-AS1 DYNC1I1 DYNC1I2 DYNC1LI1 DYNC1LI2 DYNC1LI2-DT DYNC2H1 DYNC2I1 DYNC2I2 DYNC2LI1 DYNLL1 DYNLL2-DT DYNLRB2 DYNLT1 DYNLT2 DYNLT2B DYNLT3 DYNLT4 DYRK1A DYRK1B DYRK2 DYRK4 DYSF DZANK1
DZIP3 E2F3 E2F4 E2F6 E2F7 E2F8 E4F1 EAF1 EARS2 EBAG9 EBF1 EBF3 EBI3 EBNA1BP2 EBP EBPL ECD ECE1 ECE1-AS1 ECE2 ECH1 ECHDC1 ECHDC2 ECHS1 ECI1
ECI1-AS1 ECI2 ECI2-DT ECM2 ECPAS ECSIT ECT2 EDA EDA2R EDARADD EDC4 EDDM3B EDEM1 EDEM2 EDEM3 EDN1 EDN2 EDNRA EDRF1 EDRF1-DT EEA1 EED EEF1A1 EEF1A1P23 EEF1A2
EEF1AKMT1 EEF1AKMT2 EEF1D EEF1E1 EEF1G EEF2 EEF2K EEF2KMT EEFSEC EEIG1 EEIG2 EEPD1 EFCAB11 EFCAB12 EFCAB13 EFCAB5 EFCAB6 EFCAB6-DT EFEMP2 EFHC1 EFHD1 EFL1 EFNA1 EFNA3 EFNA4
EFNA4-EFNA3 EFNA5 EFNB2 EFR3A EFR3B EFTUD2 EGFL7 EGFL8 EGLN2 EGLN3 EGOT EGR1 EGR2 EHBP1 EHBP1-AS1 EHBP1L1 EHD1 EHD3 EHD4 EHD4-AS1 EHF EHHADH EHMT1 EHMT2 EI24
EID1 EID2 EID2B EIF1 EIF1AD EIF1AXP2 EIF2A EIF2AK1 EIF2AK2 EIF2AK3 EIF2AK3-DT EIF2AK4 EIF2B1 EIF2B2 EIF2B3 EIF2B4 EIF2B5 EIF2D EIF2S1 EIF2S2 EIF2S3 EIF3B EIF3D EIF3E EIF3F
EIF3G EIF3H EIF3I EIF3J EIF3J-DT EIF3K EIF3KP1 EIF3M EIF4A1 EIF4A1P7 EIF4A2 EIF4A3 EIF4E EIF4E1B EIF4E2 EIF4E3 EIF4EBP3 EIF4ENIF1 EIF4G1 EIF4G2 EIF4H EIF5A EIF5A2 EIF5B ELAC1
ELAC2 ELAPOR1 ELAPOR2 ELAVL1 ELF1 ELF2 ELF3 ELF4 ELFN1-AS1 ELFN2 ELK1 ELK3 ELK4 ELL ELL3 ELMO1 ELMO2 ELMO2P1 ELMO3 ELMOD3 ELN ELN-AS1 ELOA ELOB ELOC
ELOF1 ELOVL1 ELOVL2 ELOVL2-AS1 ELOVL3 ELOVL6 ELOVL7 ELP1 ELP2 ELP3 ELP5 ELP6 EMB EMC1-AS1 EMC10 EMC2 EMC3 EMC6 EMC8 EMC9 EMD EMG1 EMG1-1 EMID1 EMILIN1
EMILIN2 EML2 EML2-AS1 EML3 EML6 EMP2 EMP3 EMX1 EMX2OS ENAH ENC1 ENDOD1 ENDOG ENDOU ENDOV ENG ENGASE ENHO ENKD1 ENO1 ENO1-AS1 ENO2 ENO3 ENOPH1 ENOSF1
ENOX2 ENPP2 ENPP3 ENPP4 ENSA ENSG00000063587 ENSG00000064489 ENSG00000100101 ENSG00000105694 ENSG00000108516 ENSG00000111671 ENSG00000111780 ENSG00000115239 ENSG00000119812 ENSG00000120709 ENSG00000122043 ENSG00000124224 ENSG00000124593 ENSG00000130703 ENSG00000133961 ENSG00000139323 ENSG00000141858 ENSG00000141979 ENSG00000142539 ENSG00000144455
ENSG00000145391 ENSG00000145979 ENSG00000146147 ENSG00000149557 ENSG00000150526 ENSG00000151327 ENSG00000151611 ENSG00000154874 ENSG00000156273 ENSG00000158169 ENSG00000158747 ENSG00000159216 ENSG00000159239 ENSG00000162840 ENSG00000163156 ENSG00000163602 ENSG00000164393 ENSG00000165121 ENSG00000166272 ENSG00000166848 ENSG00000167807 ENSG00000169093 ENSG00000170919 ENSG00000171570 ENSG00000172014
ENSG00000173366 ENSG00000174840 ENSG00000174912 ENSG00000174930 ENSG00000175779 ENSG00000176124 ENSG00000176659 ENSG00000176700 ENSG00000176812 ENSG00000176882 ENSG00000176912 ENSG00000176933 ENSG00000177337 ENSG00000177738 ENSG00000178636 ENSG00000178882 ENSG00000179082 ENSG00000179141 ENSG00000180071 ENSG00000180172 ENSG00000180385 ENSG00000181135 ENSG00000181222 ENSG00000181227 ENSG00000181741
ENSG00000182000 ENSG00000182057 ENSG00000182109 ENSG00000182257 ENSG00000182621 ENSG00000183308 ENSG00000184220 ENSG00000184414 ENSG00000186184 ENSG00000186301 ENSG00000186543 ENSG00000186854 ENSG00000188002 ENSG00000188185 ENSG00000188223 ENSG00000196096 ENSG00000196114 ENSG00000196295 ENSG00000196605 ENSG00000196741 ENSG00000196826 ENSG00000197099 ENSG00000197182 ENSG00000197536 ENSG00000197794
ENSG00000197912 ENSG00000197943 ENSG00000198106 ENSG00000198211 ENSG00000198948 ENSG00000200084 ENSG00000201078 ENSG00000202360 ENSG00000203321 ENSG00000203395 ENSG00000203441 ENSG00000203546 ENSG00000203648 ENSG00000203706 ENSG00000203761 ENSG00000203804 ENSG00000204003 ENSG00000204055 ENSG00000204060 ENSG00000204528 ENSG00000204791 ENSG00000204860 ENSG00000205018 ENSG00000205361 ENSG00000205414
ENSG00000205534 ENSG00000205579 ENSG00000205794 ENSG00000206120 ENSG00000206145 ENSG00000206417 ENSG00000206549 ENSG00000211673 ENSG00000211676 ENSG00000211678 ENSG00000212555 ENSG00000212743 ENSG00000212978 ENSG00000213076 ENSG00000213148 ENSG00000213160 ENSG00000213172 ENSG00000213438 ENSG00000213579 ENSG00000213888 ENSG00000213904 ENSG00000213999 ENSG00000214145 ENSG00000214264 ENSG00000214301
ENSG00000214347 ENSG00000214369 ENSG00000214439 ENSG00000214533 ENSG00000214546 ENSG00000214559 ENSG00000214593 ENSG00000214646 ENSG00000214807 ENSG00000214826 ENSG00000214900 ENSG00000214999 ENSG00000215067 ENSG00000215154 ENSG00000215158 ENSG00000215296 ENSG00000215380 ENSG00000215440 ENSG00000215447 ENSG00000215464 ENSG00000215483 ENSG00000215720 ENSG00000215838 ENSG00000215878 ENSG00000215905
ENSG00000216331 ENSG00000216621 ENSG00000216657 ENSG00000216775 ENSG00000217159 ENSG00000217488 ENSG00000217495 ENSG00000217746 ENSG00000217801 ENSG00000217825 ENSG00000217897 ENSG00000218018 ENSG00000218048 ENSG00000218596 ENSG00000218617 ENSG00000219487 ENSG00000220412 ENSG00000220541 ENSG00000220804 ENSG00000221990 ENSG00000222438 ENSG00000223282 ENSG00000223403 ENSG00000223475 ENSG00000223478
ENSG00000223508 ENSG00000223635 ENSG00000223653 ENSG00000223714 ENSG00000223716 ENSG00000223725 ENSG00000223734 ENSG00000223745 ENSG00000223768 ENSG00000223799 ENSG00000223935 ENSG00000224032 ENSG00000224043 ENSG00000224086 ENSG00000224093 ENSG00000224129 ENSG00000224183 ENSG00000224187 ENSG00000224238 ENSG00000224311 ENSG00000224407 ENSG00000224415 ENSG00000224441 ENSG00000224467 ENSG00000224505
ENSG00000224547 ENSG00000224565 ENSG00000224614 ENSG00000224616 ENSG00000224647 ENSG00000224713 ENSG00000224732 ENSG00000224786 ENSG00000224888 ENSG00000224897 ENSG00000225039 ENSG00000225098 ENSG00000225112 ENSG00000225138 ENSG00000225173 ENSG00000225205 ENSG00000225264 ENSG00000225422 ENSG00000225446 ENSG00000225506 ENSG00000225511 ENSG00000225513 ENSG00000225521 ENSG00000225582 ENSG00000225642
ENSG00000225675 ENSG00000225720 ENSG00000225760 ENSG00000225779 ENSG00000225806 ENSG00000225850 ENSG00000225914 ENSG00000225969 ENSG00000225979 ENSG00000226025 ENSG00000226032 ENSG00000226200 ENSG00000226394 ENSG00000226405 ENSG00000226411 ENSG00000226419 ENSG00000226441 ENSG00000226510 ENSG00000226570 ENSG00000226644 ENSG00000226659 ENSG00000226756 ENSG00000226779 ENSG00000226803 ENSG00000226804
ENSG00000226820 ENSG00000226853 ENSG00000226856 ENSG00000226863 ENSG00000226864 ENSG00000226942 ENSG00000226968 ENSG00000226987 ENSG00000227014 ENSG00000227036 ENSG00000227110 ENSG00000227262 ENSG00000227398 ENSG00000227413 ENSG00000227486 ENSG00000227508 ENSG00000227540 ENSG00000227589 ENSG00000227671 ENSG00000227710 ENSG00000227755 ENSG00000227834 ENSG00000227857 ENSG00000227925 ENSG00000227946
ENSG00000228007 ENSG00000228020 ENSG00000228043 ENSG00000228065 ENSG00000228118 ENSG00000228141 ENSG00000228161 ENSG00000228175 ENSG00000228201 ENSG00000228261 ENSG00000228262 ENSG00000228265 ENSG00000228274 ENSG00000228275 ENSG00000228288 ENSG00000228293 ENSG00000228322 ENSG00000228323 ENSG00000228327 ENSG00000228350 ENSG00000228393 ENSG00000228404 ENSG00000228481 ENSG00000228485 ENSG00000228506
ENSG00000228590 ENSG00000228624 ENSG00000228639 ENSG00000228782 ENSG00000228801 ENSG00000228839 ENSG00000228903 ENSG00000228956 ENSG00000229048 ENSG00000229106 ENSG00000229162 ENSG00000229172 ENSG00000229201 ENSG00000229228 ENSG00000229291 ENSG00000229338 ENSG00000229388 ENSG00000229390 ENSG00000229498 ENSG00000229539 ENSG00000229559 ENSG00000229582 ENSG00000229593 ENSG00000229647 ENSG00000229672
ENSG00000229715 ENSG00000229723 ENSG00000229758 ENSG00000229766 ENSG00000229782 ENSG00000229836 ENSG00000229862 ENSG00000229922 ENSG00000229931 ENSG00000229947 ENSG00000230138 ENSG00000230140 ENSG00000230155 ENSG00000230161 ENSG00000230184 ENSG00000230185 ENSG00000230202 ENSG00000230212 ENSG00000230284 ENSG00000230310 ENSG00000230312 ENSG00000230313 ENSG00000230337 ENSG00000230385 ENSG00000230428
ENSG00000230438 ENSG00000230515 ENSG00000230521 ENSG00000230530 ENSG00000230555 ENSG00000230570 ENSG00000230593 ENSG00000230607 ENSG00000230612 ENSG00000230630 ENSG00000230634 ENSG00000230641 ENSG00000230658 ENSG00000230661 ENSG00000230731 ENSG00000230832 ENSG00000230899 ENSG00000230914 ENSG00000230955 ENSG00000231102 ENSG00000231160 ENSG00000231170 ENSG00000231188 ENSG00000231207 ENSG00000231265
ENSG00000231276 ENSG00000231294 ENSG00000231304 ENSG00000231335 ENSG00000231392 ENSG00000231417 ENSG00000231424 ENSG00000231467 ENSG00000231471 ENSG00000231544 ENSG00000231547 ENSG00000231584 ENSG00000231728 ENSG00000231793 ENSG00000231802 ENSG00000231840 ENSG00000231856 ENSG00000231881 ENSG00000231906 ENSG00000231916 ENSG00000232065 ENSG00000232080 ENSG00000232098 ENSG00000232104 ENSG00000232117
ENSG00000232118 ENSG00000232200 ENSG00000232298 ENSG00000232354 ENSG00000232412 ENSG00000232467 ENSG00000232504 ENSG00000232725 ENSG00000232874 ENSG00000232947 ENSG00000232963 ENSG00000233008 ENSG00000233033 ENSG00000233045 ENSG00000233058 ENSG00000233081 ENSG00000233108 ENSG00000233190 ENSG00000233203 ENSG00000233246 ENSG00000233264 ENSG00000233396 ENSG00000233437 ENSG00000233456 ENSG00000233473
ENSG00000233483 ENSG00000233487 ENSG00000233529 ENSG00000233626 ENSG00000233664 ENSG00000233672 ENSG00000233720 ENSG00000233730 ENSG00000233797 ENSG00000233806 ENSG00000233825 ENSG00000233850 ENSG00000233858 ENSG00000233871 ENSG00000233937 ENSG00000233975 ENSG00000234026 ENSG00000234036 ENSG00000234062 ENSG00000234174 ENSG00000234233 ENSG00000234261 ENSG00000234283 ENSG00000234350 ENSG00000234494
ENSG00000234509 ENSG00000234568 ENSG00000234636 ENSG00000234648 ENSG00000234678 ENSG00000234685 ENSG00000234690 ENSG00000234699 ENSG00000234775 ENSG00000234784 ENSG00000234961 ENSG00000234999 ENSG00000235013 ENSG00000235021 ENSG00000235042 ENSG00000235058 ENSG00000235072 ENSG00000235084 ENSG00000235108 ENSG00000235151 ENSG00000235159 ENSG00000235181 ENSG00000235237 ENSG00000235280 ENSG00000235298
ENSG00000235316 ENSG00000235319 ENSG00000235354 ENSG00000235361 ENSG00000235363 ENSG00000235665 ENSG00000235790 ENSG00000235848 ENSG00000235888 ENSG00000235910 ENSG00000235944 ENSG00000236008 ENSG00000236021 ENSG00000236153 ENSG00000236208 ENSG00000236269 ENSG00000236278 ENSG00000236318 ENSG00000236394 ENSG00000236514 ENSG00000236527 ENSG00000236591 ENSG00000236617 ENSG00000236834 ENSG00000236890
ENSG00000236894 ENSG00000236930 ENSG00000237004 ENSG00000237053 ENSG00000237092 ENSG00000237126 ENSG00000237276 ENSG00000237298 ENSG00000237301 ENSG00000237352 ENSG00000237402 ENSG00000237438 ENSG00000237590 ENSG00000237642 ENSG00000237746 ENSG00000237753 ENSG00000237797 ENSG00000237854 ENSG00000237879 ENSG00000237892 ENSG00000237938 ENSG00000237945 ENSG00000237947 ENSG00000237980 ENSG00000238018
ENSG00000238045 ENSG00000238063 ENSG00000238084 ENSG00000238094 ENSG00000238123 ENSG00000238132 ENSG00000238164 ENSG00000238166 ENSG00000238279 ENSG00000239293 ENSG00000239332 ENSG00000239445 ENSG00000239523 ENSG00000239524 ENSG00000239528 ENSG00000239569 ENSG00000239793 ENSG00000239911 ENSG00000239941 ENSG00000239944 ENSG00000239969 ENSG00000239985 ENSG00000240050 ENSG00000240063 ENSG00000240163
ENSG00000240180 ENSG00000240429 ENSG00000240535 ENSG00000240875 ENSG00000241057 ENSG00000241098 ENSG00000241143 ENSG00000241228 ENSG00000241641 ENSG00000241690 ENSG00000241879 ENSG00000241990 ENSG00000242073 ENSG00000242162 ENSG00000242244 ENSG00000242267 ENSG00000242337 ENSG00000242444 ENSG00000242735 ENSG00000242736 ENSG00000242759 ENSG00000242797 ENSG00000243016 ENSG00000243044 ENSG00000243193
ENSG00000243295 ENSG00000243494 ENSG00000243501 ENSG00000243696 ENSG00000244036 ENSG00000244039 ENSG00000244061 ENSG00000244153 ENSG00000244265 ENSG00000244286 ENSG00000244301 ENSG00000244513 ENSG00000244560 ENSG00000244573 ENSG00000244627 ENSG00000244649 ENSG00000245059 ENSG00000245261 ENSG00000245281 ENSG00000245322 ENSG00000245330 ENSG00000245526 ENSG00000245552 ENSG00000245694 ENSG00000245750
ENSG00000245768 ENSG00000245958 ENSG00000246095 ENSG00000246263 ENSG00000246283 ENSG00000246323 ENSG00000246334 ENSG00000246560 ENSG00000246575 ENSG00000246877 ENSG00000246889 ENSG00000246982 ENSG00000247199 ENSG00000247317 ENSG00000247324 ENSG00000247373 ENSG00000247699 ENSG00000247735 ENSG00000248050 ENSG00000248092 ENSG00000248101 ENSG00000248121 ENSG00000248161 ENSG00000248235 ENSG00000248249
ENSG00000248275 ENSG00000248278 ENSG00000248503 ENSG00000248571 ENSG00000248587 ENSG00000248668 ENSG00000248693 ENSG00000248794 ENSG00000248873 ENSG00000248884 ENSG00000248925 ENSG00000248993 ENSG00000248996 ENSG00000249004 ENSG00000249069 ENSG00000249081 ENSG00000249085 ENSG00000249141 ENSG00000249209 ENSG00000249240 ENSG00000249249 ENSG00000249333 ENSG00000249334 ENSG00000249372 ENSG00000249494
ENSG00000249669 ENSG00000249673 ENSG00000249679 ENSG00000249740 ENSG00000249741 ENSG00000249743 ENSG00000249786 ENSG00000249840 ENSG00000249846 ENSG00000249881 ENSG00000249898 ENSG00000250048 ENSG00000250115 ENSG00000250159 ENSG00000250222 ENSG00000250244 ENSG00000250264 ENSG00000250282 ENSG00000250299 ENSG00000250330 ENSG00000250403 ENSG00000250507 ENSG00000250508 ENSG00000250523 ENSG00000250529
ENSG00000250613 ENSG00000250654 ENSG00000250727 ENSG00000250762 ENSG00000250770 ENSG00000250850 ENSG00000250900 ENSG00000250938 ENSG00000251001 ENSG00000251015 ENSG00000251131 ENSG00000251161 ENSG00000251162 ENSG00000251171 ENSG00000251187 ENSG00000251196 ENSG00000251298 ENSG00000251301 ENSG00000251311 ENSG00000251317 ENSG00000251357 ENSG00000251396 ENSG00000251405 ENSG00000251516 ENSG00000251523
ENSG00000251535 ENSG00000251537 ENSG00000251550 ENSG00000251635 ENSG00000252139 ENSG00000252204 ENSG00000252211 ENSG00000252410 ENSG00000252473 ENSG00000252719 ENSG00000252804 ENSG00000252839 ENSG00000253120 ENSG00000253125 ENSG00000253172 ENSG00000253261 ENSG00000253269 ENSG00000253320 ENSG00000253364 ENSG00000253395 ENSG00000253460 ENSG00000253477 ENSG00000253535 ENSG00000253549 ENSG00000253582
ENSG00000253603 ENSG00000253618 ENSG00000253631 ENSG00000253633 ENSG00000253653 ENSG00000253669 ENSG00000253691 ENSG00000253720 ENSG00000253817 ENSG00000253820 ENSG00000253906 ENSG00000253924 ENSG00000253981 ENSG00000254010 ENSG00000254027 ENSG00000254240 ENSG00000254292 ENSG00000254294 ENSG00000254310 ENSG00000254333 ENSG00000254342 ENSG00000254427 ENSG00000254607 ENSG00000254610 ENSG00000254635
ENSG00000254678 ENSG00000254687 ENSG00000254699 ENSG00000254732 ENSG00000254762 ENSG00000254779 ENSG00000254791 ENSG00000254854 ENSG00000254860 ENSG00000254871 ENSG00000254887 ENSG00000254924 ENSG00000254979 ENSG00000255054 ENSG00000255073 ENSG00000255093 ENSG00000255104 ENSG00000255121 ENSG00000255144 ENSG00000255145 ENSG00000255198 ENSG00000255234 ENSG00000255236 ENSG00000255254 ENSG00000255267
ENSG00000255292 ENSG00000255397 ENSG00000255432 ENSG00000255439 ENSG00000255465 ENSG00000255469 ENSG00000255507 ENSG00000255508 ENSG00000255517 ENSG00000255518 ENSG00000255568 ENSG00000255663 ENSG00000255669 ENSG00000255726 ENSG00000255835 ENSG00000255872 ENSG00000255921 ENSG00000255949 ENSG00000255966 ENSG00000255968 ENSG00000255992 ENSG00000256007 ENSG00000256028 ENSG00000256073 ENSG00000256100
ENSG00000256128 ENSG00000256155 ENSG00000256164 ENSG00000256196 ENSG00000256248 ENSG00000256350 ENSG00000256377 ENSG00000256385 ENSG00000256500 ENSG00000256514 ENSG00000256566 ENSG00000256591 ENSG00000256594 ENSG00000256632 ENSG00000256646 ENSG00000256725 ENSG00000256742 ENSG00000256810 ENSG00000256825 ENSG00000256837 ENSG00000256843 ENSG00000256861 ENSG00000256950 ENSG00000256966 ENSG00000256982
ENSG00000257052 ENSG00000257129 ENSG00000257135 ENSG00000257155 ENSG00000257159 ENSG00000257221 ENSG00000257252 ENSG00000257254 ENSG00000257275 ENSG00000257303 ENSG00000257327 ENSG00000257336 ENSG00000257341 ENSG00000257355 ENSG00000257379 ENSG00000257384 ENSG00000257402 ENSG00000257433 ENSG00000257488 ENSG00000257489 ENSG00000257497 ENSG00000257514 ENSG00000257545 ENSG00000257622 ENSG00000257624
ENSG00000257839 ENSG00000257953 ENSG00000257989 ENSG00000258017 ENSG00000258044 ENSG00000258048 ENSG00000258051 ENSG00000258072 ENSG00000258082 ENSG00000258101 ENSG00000258186 ENSG00000258230 ENSG00000258253 ENSG00000258256 ENSG00000258285 ENSG00000258288 ENSG00000258311 ENSG00000258325 ENSG00000258376 ENSG00000258384 ENSG00000258404 ENSG00000258446 ENSG00000258539 ENSG00000258568 ENSG00000258569
ENSG00000258615 ENSG00000258623 ENSG00000258633 ENSG00000258653 ENSG00000258655 ENSG00000258658 ENSG00000258665 ENSG00000258666 ENSG00000258668 ENSG00000258674 ENSG00000258675 ENSG00000258677 ENSG00000258691 ENSG00000258704 ENSG00000258728 ENSG00000258748 ENSG00000258826 ENSG00000258881 ENSG00000258957 ENSG00000258963 ENSG00000259003 ENSG00000259013 ENSG00000259053 ENSG00000259054 ENSG00000259060
ENSG00000259066 ENSG00000259080 ENSG00000259084 ENSG00000259161 ENSG00000259164 ENSG00000259215 ENSG00000259242 ENSG00000259251 ENSG00000259316 ENSG00000259319 ENSG00000259333 ENSG00000259347 ENSG00000259348 ENSG00000259349 ENSG00000259353 ENSG00000259354 ENSG00000259375 ENSG00000259424 ENSG00000259467 ENSG00000259500 ENSG00000259522 ENSG00000259595 ENSG00000259632 ENSG00000259641 ENSG00000259655
ENSG00000259669 ENSG00000259685 ENSG00000259687 ENSG00000259700 ENSG00000259703 ENSG00000259712 ENSG00000259738 ENSG00000259753 ENSG00000259763 ENSG00000259775 ENSG00000259781 ENSG00000259784 ENSG00000259799 ENSG00000259826 ENSG00000259827 ENSG00000259843 ENSG00000259863 ENSG00000259867 ENSG00000259924 ENSG00000259943 ENSG00000259953 ENSG00000259983 ENSG00000260000 ENSG00000260005 ENSG00000260007
ENSG00000260018 ENSG00000260031 ENSG00000260057 ENSG00000260081 ENSG00000260093 ENSG00000260101 ENSG00000260103 ENSG00000260148 ENSG00000260170 ENSG00000260213 ENSG00000260233 ENSG00000260247 ENSG00000260265 ENSG00000260285 ENSG00000260342 ENSG00000260352 ENSG00000260420 ENSG00000260430 ENSG00000260441 ENSG00000260455 ENSG00000260475 ENSG00000260479 ENSG00000260493 ENSG00000260498 ENSG00000260519
ENSG00000260537 ENSG00000260565 ENSG00000260572 ENSG00000260608 ENSG00000260618 ENSG00000260641 ENSG00000260657 ENSG00000260661 ENSG00000260669 ENSG00000260702 ENSG00000260714 ENSG00000260729 ENSG00000260735 ENSG00000260742 ENSG00000260774 ENSG00000260776 ENSG00000260778 ENSG00000260803 ENSG00000260828 ENSG00000260851 ENSG00000260874 ENSG00000260887 ENSG00000260914 ENSG00000260927 ENSG00000260992
ENSG00000261029 ENSG00000261067 ENSG00000261071 ENSG00000261084 ENSG00000261202 ENSG00000261220 ENSG00000261242 ENSG00000261315 ENSG00000261348 ENSG00000261416 ENSG00000261423 ENSG00000261427 ENSG00000261431 ENSG00000261459 ENSG00000261471 ENSG00000261485 ENSG00000261496 ENSG00000261553 ENSG00000261575 ENSG00000261606 ENSG00000261645 ENSG00000261691 ENSG00000261793 ENSG00000261832 ENSG00000261884
ENSG00000261886 ENSG00000262099 ENSG00000262304 ENSG00000262420 ENSG00000262481 ENSG00000262539 ENSG00000262560 ENSG00000262587 ENSG00000262633 ENSG00000262681 ENSG00000262703 ENSG00000262728 ENSG00000262810 ENSG00000262879 ENSG00000263020 ENSG00000263212 ENSG00000263293 ENSG00000263307 ENSG00000263585 ENSG00000263620 ENSG00000263627 ENSG00000263682 ENSG00000263798 ENSG00000263809 ENSG00000263862
ENSG00000263884 ENSG00000263917 ENSG00000264031 ENSG00000264070 ENSG00000264138 ENSG00000264187 ENSG00000264488 ENSG00000264538 ENSG00000264545 ENSG00000264659 ENSG00000264668 ENSG00000264772 ENSG00000264920 ENSG00000265008 ENSG00000265451 ENSG00000265460 ENSG00000265690 ENSG00000265794 ENSG00000265888 ENSG00000266036 ENSG00000266086 ENSG00000266202 ENSG00000266302 ENSG00000266824 ENSG00000266844
ENSG00000266904 ENSG00000266929 ENSG00000266933 ENSG00000266950 ENSG00000267001 ENSG00000267002 ENSG00000267036 ENSG00000267048 ENSG00000267120 ENSG00000267121 ENSG00000267125 ENSG00000267140 ENSG00000267174 ENSG00000267179 ENSG00000267194 ENSG00000267228 ENSG00000267239 ENSG00000267261 ENSG00000267265 ENSG00000267278 ENSG00000267282 ENSG00000267299 ENSG00000267312 ENSG00000267322 ENSG00000267334
ENSG00000267335 ENSG00000267360 ENSG00000267395 ENSG00000267416 ENSG00000267432 ENSG00000267436 ENSG00000267475 ENSG00000267484 ENSG00000267507 ENSG00000267519 ENSG00000267532 ENSG00000267552 ENSG00000267570 ENSG00000267582 ENSG00000267583 ENSG00000267591 ENSG00000267598 ENSG00000267654 ENSG00000267699 ENSG00000267737 ENSG00000267740 ENSG00000267750 ENSG00000267764 ENSG00000267778 ENSG00000267797
ENSG00000267852 ENSG00000267858 ENSG00000267905 ENSG00000267990 ENSG00000268133 ENSG00000268173 ENSG00000268186 ENSG00000268230 ENSG00000268267 ENSG00000268364 ENSG00000268510 ENSG00000268575 ENSG00000268643 ENSG00000268723 ENSG00000268744 ENSG00000268750 ENSG00000268790 ENSG00000268797 ENSG00000268804 ENSG00000268858 ENSG00000268869 ENSG00000268870 ENSG00000268889 ENSG00000269019 ENSG00000269038
